BAX
Homo sapiens, Harmonizome dataset Pathway Commons Protein-Protein Interactions

BCL2-associated X protein. The protein encoded by this gene belongs to the BCL2 protein family. BCL2 family members form hetero- or homodimers and act as anti- or pro-apoptotic regulators that are involved in a wide variety of cellular activities. This protein forms a heterodimer with BCL2, and functions as an apoptotic activator. This protein is reported to interact with, and increase the opening of, the mitochondrial voltage-dependent anion channel (VDAC), which leads to the loss in membrane potential and the release of cytochrome c. The expression of this gene is regulated by the tumor suppressor P53 and has been shown to be involved in P53-mediated apoptosis. Multiple alternatively spliced transcript variants, which encode different isoforms, have been reported for this gene. [provided by RefSeq, Jul 2008] (NCBI Entrez Gene Database, 581)

Link: http://www.ncbi.nlm.nih.gov/gene/581
Set type: interacting protein
Association: protein-protein associations from low-throughput or high-throughput protein-protein interaction data
Measurement: association by data aggregation

Genes (372):
ABHD12 ACOT8 ACTB AFG3L2 AIFM1 ALG1 ALYREF ARCN1 ARL8A ASPH ATP1A1 ATP1B3 ATP2A2 ATP5F1A ATP5F1C ATP5F1D ATP5MF ATP5MG ATP5MK ATP5PB ATP5PD ATP5PF ATP5PO ATPAF1 ATXN10
ATXN2L AUP1 AURKB BAD BAG2 BAG3 BAK1 BBC3 BCAP31 BCL2 BCL2A1 BCL2L1 BCL2L10 BCL2L11 BCL2L2-PABPN1 BECN1 BID BNIPL BOK BSG BZW1 C1QBP C3 CALM1 CANX
CAPN1 CASP3 CASP7 CASP8 CASP9 CCDC124 CCDC47 CCDC85C CCT2 CCT5 CCT7 CDIPT CEPT1 CHCHD3 CHCHD6 CHP1 CLPB CLPP CLPX CLTA CLU COX17 COX4I1 COX5A COX6C
COXFA4 CPT2 CRYAA CRYAB CSE1L CYB5B CYB5R3 CYCS DAD1 DHCR7 DHRS7 DHRS7B DNAJA1 DNAJA2 DNAJA4 DNAJC11 DNAJC7 DPM1 ECPAS EEF1B2 EEF1G EEF2 EGF EIF2S1 EIF4A1
ELOB ELOC EMD EPHX1 EPRS1 ERLIN2 ERN1 ESYT2 FAM162A FAM186B FANCD2 FANCI FKBP8 GCN1 GID8 GIGYF1 GNB3 GSK3B GTF2B GTF3C3 GTF3C5 HACD3 HADHA HADHB HDAC6
HM13 HNRNPD HNRNPDL HNRNPK HNRNPM HSD17B12 HSP90AA1 HSP90AB1 HSPA4 HSPA6 HSPBP1 HSPD1 IARS1 IMMT IMPDH2 IRAK1 IRF3 IRS4 KCNA3 KPNA2 KPNB1 KRTCAP2 LAMP1 LETM1 LMAN1
LMAN2 LRPPRC LYPLAL1 M6PR MAD2L1 MAIP1 MARS1 MCL1 MDM2 MEPCE MLF2 MLLT11 MMS19 MOAP1 MTA2 MUC1 NAP1L1 NDUFA13 NDUFA5 NDUFA8 NDUFAF3 NDUFAF4 NDUFS3 NDUFS7 NIPSNAP1
NOL3 NOMO3 NUCLEOLIN NUP205 OSBPL8 PABPC1 PARK7 PARP1 PCBP1 PCBP2 PCNA PCYOX1 PGRMC1 PGRMC2 PHB1 PHB2 PHGDH PMAIP1 PNKD POLDIP2 POLR2H PPP1CA PPP2CB PPP2R1A PPP2R1B
PPP2R5C PPP6C PRKCE PRKCZ PRKDC PSMC3 PSMC5 PSMD2 PSMD6 PTRH2 PYCARD RAB10 RAB11A RAB14 RAB1B RAB21 RAB5C RAB6A RAB7A RAD23A RANBP1 RANBP9 RBBP4 RCN2 RFT1
RNF144B RPL12 RPL13 RPL15 RPL17 RPL18 RPL19 RPL21 RPL22 RPL23 RPL23A RPL26 RPL27 RPL29 RPL3 RPL35 RPL36 RPL4 RPL5 RPL6 RPL7 RPL8 RPLP1 RPLP2 RPN1
RPN2 RPS14 RPS27 RPS27A RPS28 RPS3A RPS4X RPS6 RPSA RUVBL1 RUVBL2 SACM1L SCAMP3 SCO2 SDF4 SDHA SEC22B SEC61A1 SEC61B SERBP1 SFN SFXN1 SH3GLB1 SKP1 SLC16A1
SLC1A5 SLC25A1 SLC25A10 SLC25A11 SLC25A12 SLC25A13 SLC25A18 SLC25A3 SLC25A4 SLC25A5 SLC25A6 SLC37A4 SLC3A2 SMC4 SMPD1 SMPD2 SMPD3 SNCA SNRPF SPTLC1 SRPRB SRSF2 SSR1 SSR3 SSR4
ST13 STAT2 STAT3 STIP1 STOML2 STUB1 SV2A SYNGR1 SYNJ2BP TAF1 TAGLN2 TARS2 TBP TECR TFRC TIMM10 TIMM23 TIMM50 TM9SF2 TMBIM6 TMED10 TMED2 TMEM109 TMEM205 TMEM33
TMX1 TNPO2 TNPO3 TNS2 TOMM20 TOMM22 TOMM40 TOMM70 TP53 TRIM28 TTC1 TUBB TUBB2A TUBB3 TUBB4A TUBB4B TUBB6 TXN UBC UBE2C UFL1 UHRF2 UQCRC1 UQCRC2 USP7
UVRAG VAMP3 VAPA VAT1 VCP VDAC1 VDAC2 VIM VRK2 XIAP XPO1 XPO5 XPOT XRCC5 XRCC6 YBX1 YWHAB YWHAE YWHAQ YWHAZ ZMPSTE24 ZNG1F
